Organism: Homo sapiens
Source: miEAA, miRBase Seed family mature

microRNAs (1):
hsa-miR-8064

microRNA set: GCACACU
